# H4K5ac_IMR90 (part 1 of 2)

Organism: Homo sapiens
Source: Harmonizome dataset Roadmap Epigenomics Histone Modification Site Profiles
Set type: histone modification site profile
Association: gene-histone modification site profile associations by modification of histone near gene in cell or tissue
Measurement: histone DNA-binding by ChIP-seq

Genes (4563):
HSF2BP, CAT, ZNF221, GINS4, SAP30, HIPK1, DAGLB, TRIM14, PDCD11, KBTBD4, FBXO3, ZNF45, TLR1, ABCF2, ELOVL3, ST20-MTHFS, DUSP6, TUBA1B, PRRC2C, CCDC22, HIKESHI, RNF113A, TSPAN9, SLC8B1, DCTPP1,
FMO4, THOC5, RFX3, HS2ST1, EXTL2, PTPRM, BBLN, SDHAP1, DUSP16, FBXL4, TRAM1L1, H2AC20, IL1RAPL1, STX12, NDRG3, PON2, PHTF2, CYP4V2, NISCH, LRRTM2, RBM18, GTF3C3, TCFL5, DDX55, NDUFS4,
EIF6, L2HGDH, SH3BGR, RFX5, FAM174A, ZNF559-ZNF177, RAB20, TMEM216, UQCRC2, ZNF181, ZNF471, MTHFD2L, FBXW2, RNF167, RPL9, KIFAP3, CYB5B, KMT5B, RNF41, GPD1L, LOC284080, HSPA4, FAM13A, SAR1B, BRF1,
CEP89, AHSA1, MAPK14, CROCCP3, STAT6, MESD, LOC100128361, GATAD2B, MLLT3, C2CD5, RUNDC1, ASPHD2, NEU3, C1QBP, ZMYM1, ATG14, CDK9, AMMECR1L, MAN2B2, TEX55, METTL25, ODF2L, MYSM1, HTATSF1, RAD51C,
LPXN, SENP5, MTM1, FAM222B, HSPBAP1, DNAJC30, DRG1, POP7, ZNF816, LSM7, SLC35B3, ZBTB7B, DNAL4, ZNF252P-AS1, AK8, NFXL1, MIR3145, MIER1, SVIL, KLHL27, C2orf76, ZNF678, MIX23, CCNDBP1, PSMB6,
MAPDA, FBXL12, ZNF135, ISCA2, ABCB7, PLK4, CS, ZNF630, NCAPD2, COPE, CEP55, TUSC2, LOC100507250, RTRAF, ANKRD50, CLK2, GHDC, GPR157, NUP58, VPS33B, ZNF623, NLRP14, CCDC74A, VPS39, ATP5MF,
PGGT1B, OTUD3, DCAF1, C2orf68, ADPRH, ATG4C, WDR48, HNRNPH2, SPATC1L, EML5, PALMD, AGK, LRP8, MYCBP, MRPS31, TYW2, ELOVL1, LMNB2, ALKBH6, LIN7A, TIMM17A, SLFN12, COX17, C10orf67, AFG3L1P,
GART, TXNL4A, MRPS16, STT3B, NUDCD1, TUBB6, GTSE1, NDUFC2-KCTD14, E2F4, VAMP2, NEMP2, CKS2, RFK, HVCN1, ZBTB48, PHAF1, PCNP, LOC100130987, ASNS, KLHL21, ZNF615, GRK6, CDT1, MCCC2, HSPE1-MOB4,
UBAC2-AS1, CYB5R5, VPS35L, CTDSPL2, KDM5A, DST, CAPN10, SMN2, LINC00652, TCEAL9, SLC35A3, CFAP300, STK11, VIPAS39, KDM4A, EIF4H, ERCC3, SYMPK, TIPIN, GCFC2, KIAA1958, PNRC1, TRMO, TOMM20L, PJVK,
TTC31, DOCK6, FIP1L1, SMIM8, BCL2A1, UFM1, LARS1, SPATA24, BMI1, HLA-H, DNM3OS, LOC284023, SLC35E3, DHX57, DNAI4, TGDS, TEP1, CLDND1, HNRNPR, NGLY1, ZNF680, DDX56, CCDC134, DPCD, DEPDC5,
RCN3, CYB5R2, CHURC1, ZNF418, PDXDC1, PHKB, THNSL1, ZNF70, CCDC15, GIPC1, NARF, RPS13, RNASEL, LOC285740, SHARPIN, SMYD5, VTA1, CDNF, AFG3L2, CDK5RAP1, DNAAF2, MAN2C1, ZNF525, B3GALT4, SORL1,
ABHD11, C6orf89, COX19, NRDE2, PCBD2, MRPL54, MRPS35, CEP162, HOGA1, MAIP1, CCDC181, EFCAB7, TPPP3, INTS12, ZDHHC12, ZC3H18, SUGT1P3, WBP2NL, NUDT2, STPG2, CNKSR3, FOXRED2, SUGT1P1, ATRIP, ZNF197,
SRCAP, CCAR1, KLHDC2, YWHAG, NDUFAF6, SETDB1, USP15, YARS2, ARHGEF10, SRBD1, RAVER1, DHPS, CAAP1, UBE2W, PCGF5, MIR103B2, MTERF2, NPR2, UVSSA, CDCP1, INVS, ZNF747, HAUS5, BBOF1, TMEM244,
LYRM7, MFSD12, RPE, MORC2-AS1, NIPAL2, CSTF2T, ZNF252P, MOAP1, TOPORS, SIGMAR1, C17orf107, ILRUN, GCNT2, INTS4, SCPEP1, PPP1CB, ZNF300P1, FEN1, NUFIP2, MZT2A, CENPP, MTTP, AGO3, ATAD3B, DGCR6L,
LANCL1, CDA, C17orf100, MAPK10, LIMD1, LINC00339, SRFBP1, TEPSIN, TST, TMEM168, POLR2M, SUMF1, JMJD7-PLA2G4B, POGLUT1, YPEL3, C19orf44, TPST1, SEPTIN8, YIPF2, ACSS2, SLC9C1, RHBDD3, IRAK3, ZNF578, RNPC3,
DNAJC22, SPAG5, TMEM101, KRI1, OAS3, SH2B1, VPS4B, TIPRL, DDX5, TRIM3, ZNF180, PIGP, JRK, IFNGR1, ZNF490, METTL14, NELFB, ZNF883, SNHG20, LYRM4, MPPE1, PCDH18, RTN4IP1, ALG2, AMZ2,
MAP3K4, ENDOV, GARIN5A, HYCC2, RBBP9, STK40, NUP88, ZNF428, CHERP, PMS2P4, ENTPD3-AS1, PGAM5, MIR645, TAOK1, TRIAP1, B3GNT9, CFAP57, LINC00324, PGAP4, COQ10A, ZNF721, EIF4ENIF1, NEK11, C22orf15, URB1,
ZNF660, SNORA61, RPUSD2, PRRC1, EPSTI1, RNF121, RIMOC1, ALG9, SYCE3, GPX8, FPGT, CAMKMT, TWIST1, DICER1, TCTN1, NPAT, LOC100128398, ZNF749, ZFR, THAP12, SPATA17, LOC100289495, NAMPT, AS3MT, ZNF785,
GSPT2, COMMD4, SLC25A4, NPC2, CCNL1, C16orf95, SP140L, DNAAF9, KCTD6, ACOT1, GRN, PET100, SPPL2B, SELENOK, NEDD8-MDP1, SGO1, PDSS1, TRMT10C, EIF2B3, KCNK1, PREB, SRPK1, RPL27, ZNF132, MPST,
CLEC12B, FAM111A, DHRS12, SEH1L, SPECC1L, RAB33B, NAGS, TIMM10, SEPHS2, HNRNPH3, WFIKKN2, DRAM2, LOC100134868, DHDH, GEMIN2, RMDN3, KBTBD7, ADNP2, MDM2, CENPQ, CBL, VTI1A, H2BC18, PDCD2, SOCS7,
TRPM7, WDR89, SLC9A9, C15orf40, TFAM, ZNF518B, NCEH1, GXYLT1, LOC653653, PAPOLA, LOC100130451, COMMD10, TAF2, THAP5, DDX11L2, TBC1D7, POLE3, CIB2, VMA22, APEX2, ORC6, MRPS17, VMAC, VAMP7, SLC30A5,
TIMELESS, MIR3939, C7orf25, YAE1, STEEP1, TM9SF1, DHX36, MTR, CLSTN3, SAMD10, NHEJ1, HENMT1, GLMN, RNF214, FLJ13224, KDM3A, ABL2, FCF1, UNC13B, C1RL, IGHMBP2, VILL, NLRX1, TANGO6, PDXDC2P-NPIPB14P,
MIR484, PRKD1, SLC25A19, PAIP2, RGS19, BMS1, PRKAA2, ELP6, NDUFA9, ZNF584, TM6SF2, IFT56, STARD10, ZCCHC10, SRRD, PRH1-PRR4, USF3, TM2D1, SCAMP2, CCDC174, SMG7-AS1, ARSG, PNO1, LOXL4, NAPG,
AQR, ECI2, CTDP1, AARS1, NUP35, TMEM14EP, MED11, TTLL1, UFL1, BIVM, CBY1, CTNNBL1, FAM110A, MARF1, TTC14, TFG, RPL35A, USPL1, MRRF, RRP12, FAM204A, PTCD2, CASK, RBSN, LTBP1,
ZNF146, AQP11, NOL6, AKIRIN2, METTL16, TPST2, PHTF1, MAPKBP1, ARIH2, HERPUD2, WWTR1, ZNF770, SHPK, COX11, SART1, PIGG, CCZ1B, ZBED8, ZNF169, DYNC1LI1, PRXL2A, RBBP5, HS1BP3, MIR4700, CSNK1A1,
ULK2, LOC100507217, DTL, NBEAL1, LARP1B, PHC1, MAPK8IP3, ZNF77, TRA2B, ARHGAP5, PINX1, ZNF664-RFLNA, LAS1L, GOLGA8B, HSPB6, CWF19L2, FDX1, KRTCAP2, ERLIN1, DDX12P, MTX2, PRPF8, RELA, TSC1, ABRAXAS1,
NDEL1, NCSTN, CFAP69, DELE1, PRDM2, SCP2, USP12, HELZ2, TMEM248, FBXL3, APOO, TOP1MT, MIR4523, PARL, CSAD, MUTYH, FRA10AC1, PCOTH, MLLT11, TRIR, COMT, RMC1, ZSCAN22, CCNF, ARFGEF2,
FBXO30, PCDHB7, MRPL16, CCT2, PCYT1A, POGLUT2, ATR, ZNF542P, ME1, CCNC, CATSPERT, TOMM6, LPCAT2, VCL, PEX16, RBM4B, CHTF8, DOLPP1, BCL9, ITFG1, BECN1, C10orf95, RPP30, ZBED3, URGCP,
TDP1, AP3B1, IRF2, PHKA2, CERS4, FUNDC1, CHAC2, TMEM243, CFAP298, NEAT1, SSU72, ZNF420, CALHM5, PTGR2, EPS15L1, SCYL2, ASTE1, RNASEH2A, SDHB, TUT7, PICK1, GLA, FAM13B, ZFP41, NUDT7,
PDCD7, FERRY3, MRPL21, ZNF552, TBCB, PRDM10, DUSP11, RPAP3, RSPRY1, ZNF74, CDKAL1, MRNIP, METTL21A, CHORDC1, ZNF837, TIGD7, C1GALT1C1, STX18, HBD, PCED1A, ALG11, POLE4, KLHL20, GTF2IRD1, CYB561D1,
FARSA, FNDC3A, MIR4754, VEZT, UPF3A, TARS1, TFRC, ZNF140, GATC, FSD1, LRBA, DDX19B, EPS15, EXOC1, TASOR2, PAN3, ZNF37A, SNORA3B, SLC30A6, USP25, BPHL, TRPC4, POLL, B3GNT4, ZNF761,
KDM1A, ANKRD13C, ZNF284, GAL3ST4, ARID1B, AURKB, FANCL, RTCA, SNX32, ADSS2, SLC10A7, CCNJL, GRK4, SIRT5, AKAP1, NANP, UBAP1, HNRNPD, COPB1, CPLANE1, NOX5, NQO1, ZCCHC9, INSIG2, CCDC66,
FAN1, PPP2CA, LOC339874, GLRX, MTIF2, INPP5J, SRP68, CST3, RIC8B, CFL1P1, SDHC, C14orf39, RNASEH1, TOP2B, TCEAL1, DHRS13, RAB3GAP2, TMA16, ZNF793, HDAC2, PCGF6, RUSC2, ABCA12, SSR4, TM4SF4,
SPESP1, ACSF2, NOP14, DPAGT1, ISG20L2, BLMH, MIS12, MAP3K11, ZFAS1, TSPYL1, MRPS27, CLCN4, HCG25, ZNF286A, ZNF204P, MARCHF6, TAF1, ZNF879, SLC25A44, RTF2, BCAP29, DPH6, C21orf91, ERG28, TRIM44,
ERI2, RUFY3, ZSCAN25, NMD3, GFPT1, SKAP2, CHRAC1, SLC26A6, ZNF436, DDHD1, LDAF1, PRPF3, STXBP3, LOC154872, DNAJC1, MBTPS1, FARSB, ZNF791, NPHP3-AS1, MIR4289, GPAT3, SRP54, SLC10A3, NTF3, PNPLA4,
WDR43, ABCD3, SRP19, TTC27, USP38, LOC728024, PLCXD1, CREBL2, PRKAR2B, AMACR, LIAS, NBR1, CDADC1, ELP4, NME7, CXCL3, TCERG1, TM9SF3, GLYCTK, SWAP70, EEF1B2, ETNK2, SNORD58C, IL4I1, SNUPN,
UBE2G2, MIPOL1, CCDC124, RAB6A, UBQLN1, SRR, APOBEC3H, GANC, GPR39, COG1, ARMC6, ZNF285, ZCCHC18, DDB2, MYO5A, DHX8, TAF5, SELENOT, DMAC1, ITGB3BP, NAT10, PPM1B, NDUFA1, ZBTB45, ORAI2,
VASH1, MEMO1, ZNF593, DPY19L4, GAA, TSNARE1, SNORD80, CFAP61, MTDH, CENPBD1P, CD109, ATPAF1, MOB1A, MYO6, SLC22A5, RPAP1, ZNF823, TRAPPC2B, ABHD17C, BOLA3, SMG1, FOXK2, PHF21A, TOE1, SEPTIN7P9,
G6PD, DAB2IP, DHFR2, TRIM4, GAB1, CRPPA, RTF1, RWDD2A, ACTR2, ITGB7, CSNK1G3, EED, ZNF112, CFAP44, AASDH, NME1-NME2, DENND6B, CCNG2, SPAG5-AS1, POU6F1, WDR93, LOC645513, HDHD2, TICAM1, VPS11,
STAT2, DDHD2, SPATA7, GOLPH3L, ST3GAL2, TIGAR, POLH, FYRD1, HADHA, H3P6, ZNF468, ZC3HAV1L, YIPF3, SC5D, SF3B4, TEDC2, TIMM8A, EDEM2, RHOT1, PYY, RAB8B, ATP8B2, FOXK1, SNORD45C, MMGT1,
RPL11, ZNF671, ARL14EP, FIGNL1, EML4, DPP8, AFG2B, LOC100288974, ZNF214, LOC257396, ZNF17, MBLAC2, WWTR1-AS1, SHKBP1, PDCL3, SLC25A33, UBE2Q1, SOS2, PRKX, CTDSP1, PQBP1, ZNF133, CA5BP1, GRK2, ZNF134,
RAC1, MTF2, TSN, PCSK7, ASCC1, UBE2E2, DNAJC8, USP6NL, SYNJ2BP, CFAP36, GFOD2, ZFP37, SLC15A4, RALGAPB, MCMDC2, MIR365A, DEPDC7, ODR4, WDR90, TSC22D2, GOT1, ZNF551, PRR13, SNORD25, EYA4,
METTL3, REXO2, KCNJ2, ZNF780A, FAT4, EFHC2, EIF5A2, EMP3, CDKN2AIP, TBCEL, GTF2H2C, DDX10, EEFSEC, RNU4ATAC, ZNF226, GUSB, PORCN, HGS, AHCYL2, UBE2V2, ZSWIM7, UCHL3, ANXA2R, C19orf25, APOL1,
MRPS9, DHRS4L1, SNX11, ACADM, MIR153-1, AASS, MOCS3, ARMC8, UBL7, NOC2L, TMEM59, TMSB4X, CDC50CP, ANGEL2, BOLA3-DT, TMX2, RNF25, TRAF6, HEMK2, C5orf63, ZNF781, VDAC3, MVB12A, ZNF18, UBE3C,
GAPVD1, HADHB, SLC25A3, FZD2, NMRAL2P, ZNF75A, TAPBPL, RAD21L1, MAP9, NME1, TGFB1I1, MIR3184, BICRAL, ERGIC2, ARMH3, TEF, RBM8A, POLR3F, PRKAR1A, CEP97, FBN2, ZDHHC13, RFC3, GTF2E1, CYB5R1,
CDC7, XPO5, SMIM20, RFTN2, TJAP1, TSG101, ETV7, GNRHR2, C16orf46, COX7A1, THUMPD3, COX10, TTBK2, CTSD, GNB1L, COG3, BMERB1, NPHP3, RPL30, ZNF763, MCCC1, ROCK2, POLDIP2, TPT1, RBAK-RBAKDN,
CDC16, DDX50, PALM, FLJ30679, HARS2, LENG1, TOGARAM1, ZNF644, RPP40, ZNF562, IL12RB1, LRRC49, PSMD5, LINC01963, ABHD17B, SDHAP2, LRRC58, PLAG1, TNFSF12-TNFSF13, PSMC4, H4C2, THAP4, SELENOS, PEAK3, BTBD1,
SFT2D1, GPR161, POLR2I, NCOA5, MTMR2, COX5B, PFN4, VRK2, METAP1D, MCC, PSTK, MOCS2, NUP107, ESR2, ZNF236, USP10, DDX42, ARSL, JPH2, COQ4, PCDHGA3, ZNF317, PARP4, SERP1, NEK4,
DMXL1, TVP23B, WDSUB1, IFI44L, VRK3, SUZ12, PLXDC2, ZNF266, RYK, SLC8A1, PTPRF, MAP3K7, FBN1, TMEM25, ACOT9, CTPS2, NDUFB6, KRAS, POLR2F, CCT3, GUSBP11, C11orf24, RALGAPA2, HLA-L, PPIE,
MAPT, KCNAB2, RCOR3, RNFT1, LINC00467, DNAJC28, NAA38, EIF3J, RAB22A, MED10, ANKRD36B, ZNF416, TRAPPC1, FDFT1, LINC01465, NUFIP1, DHX34, MTRF1, TYSND1, METTL1, INO80D, MTERF4, WDR7, DNAJC18, NUP155,
SPOCD1, AGTPBP1, WDR75, ATRX, NUCB1, CNOT1, VPS18, SERGEF, TXNDC17, NDUFA5, MINDY4, MIR199B, CPSF6, JMY, PBDC1, ACBD3, ZNF664, YJU2B, JRKL, CCDC7, LOX, LOC100507577, TSR3, GTPBP8, ARHGAP11A,
SNRPA1, SRXN1, HSPB7, TPRKB, FBXW5, TUT4, TMEM43, PWP1, RRAS, TM9SF2, NOP58, AGPAT4, PRDM15, GINS3, UBE2B, LDHC, STPG4, UTP3, ZCCHC17, ZNF845, CCDC180, SECISBP2L, TECPR2, SIL1, ZNF506,
HUS1, VLDLR, ZC2HC1C, EIF4E2, HMCN1, FAM3C, STK25, LOC100506178, RNF20, IFIH1, LOC100499484, NT5M, TUBA1A, MSRB1, SNX15, MRI1, SEPSECS, SCRN2, PHF14, RRAS2, RBM12B-AS1, PATL1, PHACTR4, PIP4P1, FKBP10,
SNRNP48, LOC100289650, WASHC2C, ABCD4, IPO11, UNC79, AARS2, FIBIN, RBMX, RBM15, LIMD2, MSRA, SPTLC1, PAN2, EVA1C, KARS1, ANKRD31, MED19, OFD1, MIB2, EAF2, ARPIN, ERV3-1, DYNC1I2, TIGD2,
FLJ42393, ATP5PO, TAF1A, MRPS10, GPHRA, DFFB, VPS13B, IKBKE, PPIF, CLYBL, ANXA7, WDR77, TRIM6, TMEM204, LOC100630923, CDKL2, AATF, SMARCA1, ECD, GTF2B, PTGDS, PLD3, FAM218A, RAD9B, ANKRD44,
KPTN, HEATR1, NUDT18, CCT4, PNPT1, ARRDC2, HELB, TRAPPC2L, YIPF4, VPS50, ZNF264, VPS72, PSMA5, COG8, HDAC8, CLPP, MCRS1, PYCR3, DDX54, ZNF696, EPM2A, MFAP3, TESK1, MAP2K1, CHI3L2,
MORN2, LINC02872, PAPOLG, SLC25A46, SNORA65, HAS2, DZIP1L, NEGR1, PAXBP1, WARS2, YWHAE, ATG3, COMMD1, EP300, TIMM29, KAT2A, ZNF287, MALSU1, SRSF4, ACAD10, TRIP4, MAGOHB, TUBGCP5, PRKDC, KIF27,
LOC100288846, MPHOSPH10, RFNG, SNORA10, IFT57, MEGF8, APEH, PLRG1, ZNF346, NACAD, CWC22, METAP1, CHMP3, ACAD9, C19orf12, ZNF573, PGM1, TOP6BL, KTN1-AS1, COQ3, DTX3, AURKAIP1, DSE, OPHN1, PAFAH1B3,
WDR86, ATP9B, MTRES1, UBL5, MAPKAPK3, ATXN7L1, MAP4K1, ZNF610, IFI44, PPP1R14B, MLYCD, INTS14, PPM1G, VCP, FBXO36, POLR1H, ACOT11, TUFM, SHPRH, ANGPT2, LDHD, RNF123, KRIT1, LACTB, CSNK2A1,
RBM45, WDR91, LTO1, PTK6, SLC16A1, TM2D3, RPL39L, GPN1, NDUFA10, ITSN2, R3HCC1L, RRP9, APOBEC3G, RPL32, SAMM50, SMIM10, ATP6AP1, CIMAP1C, WASHC3, RPS10-NUDT3, TIGD4, WDPCP, DHRS1, NFRKB, RBM28,
CFAP410, CLN5, LINC02817, HTT, CALR3, UQCR11, ZNF177, TRUB1, WDCP, RAB18, NIFK, CPLANE2, FBXL9P, MTERF1, TMEM177, GUSBP5, BNC2, DHX15, RHOG, RNF2, CYTH2, PYROXD2, LNPK, DBF4B, CDC42SE2,
FASTKD5, WDTC1, ARL4A, CASD1, ZBTB26, ZNF7, LRRC47, LOC100129917, CAND2, ZW10, CBFA2T2, HPS1, IRF2BP1, POM121C, MCM7, C9orf40, DYNLT1, LOC145783, PIBF1, ZNF717, ZNF396, LTN1, DPH7, ENPP1, CCDC121,
RAB10, ZRANB2, DUSP12, FBXL14, TRPT1, COA1, RBM7, USP3, ZNF470, TMEM50A, DTD2, PPIH, APOM, TBC1D8B, ARL16, TRAPPC11, NSRP1, JMJD7, RETSAT, PMAIP1, BTBD10, UBE2D4, SRPX, CMC1, FAM50A,
ADAMTSL5, LOC100131564, MVK, MRPS12, PEX13, MRPS30, CPTP, MGMT, RPUSD4, CMTR2, FBLN7, SETD5, YIPF6, CHUK, HMGCLL1, ZDHHC6, RPL39, AK2, LOC283299, CCDC86, RBM48, MED23, RABEP2, SNX6, TMEM169,
FASTKD2, HNRNPA2B1, MRPL3, TUBA1C, FLVCR1, ELMO2, SPRYD3, MTMR9, COL4A6, MCEE, VPS53, MIR3960, DNA2, EIF2B2, TLE2, ECE2, SUGT1, NOL10, KIF7, ZNF417, ZNF786, PPP1CA, SIRT1, EIF2D, UCKL1,
SMCR8, SNORA21, NR2C2AP, IKZF2, CHPT1, RIOX2, DCTN5, ZNF813, ACCS, KIF13B, WDR13, AARSD1, NDUFAF7, PHAX, ERMAP, ZNF79, RABIF, GNPTG, ST7L, NR2C2, ACOX3, MAPKAP1, CHCHD4, HMBOX1, CA11,
ENSA, HACD4, C22orf23, RPL34, RPAP2, ZFP69, ZNF563, PSMD13, USP51, ZNF600, MEIG1, ANG, FAM91A1, GNS, CHST14, EFCAB6, KXD1, SSBP1, SDSL, ZFP30, TAF7, CYTL1, ZNF540, APOOL, SMAP1,
ZNF251, ADORA2B, FAM229B, TRMT44, LRRC42, SUMO1, TMEM184A, ZNF548, GSTCD, GPKOW, BCKDHA, ATXN1L, ANKRD49, GLB1, PHF10, RANBP2, SFT2D2, EEF1AKMT2, CDK17, LRWD1, ATP5ME, STX4, NDE1, TERF2, C1orf216,
IVNS1ABP, SS18, ZNF473, GDF5, NLN, TSPYL3, ABCE1, SERTAD3, RC3H2, HEBP1, STK4, FMC1, METTL2B, C11orf65, RIOK2, MRPS21, MANSC1, MRTFB, INTS6, SAT1, DCHS1, TSPAN31, NONO, MIR210, DYNC2I1,
PGM2L1, GATB, SLC25A14, CD46, FAM135A, METTL2A, NDUFAF5, ZNF619, ZBED6, PHF13, BAG1, CNPY2, DDX3X, PPID, EXOC8, CCNI, HSP90AA1, SLF1, OLA1, PGBD4, ZNF382, PLA2G12A, IRAK1BP1, ALDOA, MED1,
ANKZF1, ZNF25, RAP2A, OPA1, ZNF2, MIR2110, GTF2A1, ATP7A, ZNG1B, EEF1AKMT3, LOC100288842, TACC1, TIMM50, MIOS, MIR3655, C21orf58, MIR4708, HNRNPC, PI16, PNPO, TAF1C, FBXL17, BCDIN3D, KCTD5, CLPX,
VAMP5, B3GAT3, AKAP11, ERICH6, NUP54, C5orf15, GRIPAP1, AP1B1, SRP14, ZFAND3, CPSF1, SFSWAP, PRPF40B, SPICE1, MRPL46, NDUFAB1, NARS2, PSMC1, REEP4, RIGI, CC2D2B, EIF2A, GEMIN8P4, ARID4A, BKGD,
ABI2, TMEM272, C9orf43, PRKACB, STK38, FAM156A, RRAGC, TNPO3, STK36, ATP5MC2, COPG2, CYB561D2, FAM8A1, MRPL50, CGRRF1, NPC1, NCOA7, PLAA, DNAJA2, DCDC1, APBB1, EBI3, ZNF426, ZFTRAF1, TMX3,
B4GALT5, PACS2, BRCA1, PPP2R5B, TRIM41, SLC35D2, DDO, CEP76, ZMYND11, EPC1, CCDC83, EMD, DUSP5, GALK2, NUDT17, SSB, RCBTB2, PBX2, RAN, LIMA1, MRM3, SF3B2, ZNF107, CLASP1, ZBTB21,
DNAH7, BRK1, MIR3668, TTC16, CKAP5, SACK1B, PPP1R9B, SYNE1, NDUFV3, RELB, VCPKMT, FAM161B, GSDMD, PSMD14, PARP11, MRPL58, ETV5, COX5A, MLH3, ZSCAN21, RBM25, DYNLT4, KATNAL1, LRRCC1, IFIT5,
DESI1, MIR34B, BICDL3P, MTHFSD, SLC25A21, UTP23, MICAL1, YES1, MIS18A, ZKSCAN4, CZIB, MRPL51, CLLU1, ZNF585B, GPN3, UNK, CCDC43, THAP9, LOC100294362, CD99, DHRS7B, LINC00313, TRIM13, IRGQ, SMARCA5,
ST7-OT4, EIF5B, MAP1LC3B2, FAM86FP, SNX4, NHLRC1, CEP104, ANKRA2, BLOC1S2, PIKFYVE, EIF3I, CHD8, PLEKHM1P1, HSD17B7, CEP57L1, LRP6, CHCHD6, CEP295, TM9SF4, ARID3B, NUPR1, BICC1, TPD52L2, CNPPD1, TEX30,
MCPH1, MIR193A, THAP1, TMEM260, POU2AF3, DCAF11, PRMT3, ZC3HC1, ANAPC10, CHMP5, SPEF2, SRSF10, ECT2L, ZNF189, RAB5C, ZNF846, SLC25A17, C2orf42, POLR2K, MMP2, ZNF268, CCDC77, RANBP6, CARD8-AS1, LRRC23,
DNAJB7, GET3, KIF6, RCAN3AS, KAT7, VAMP8, PARP15, FBXO22, ZNF800, DOK1, CLTC, DBT, TMEM11, CAMLG, TSNAX, DDX11, MRPS18C, OSGEPL1, HIF1AN, GGCX, GOSR2, SNHG11, SNRNP40, NOP9, GARRE1,
ZNF532, SOX5, CCNT2, MON1A, NCAPH2, ZNF410, DNAJC27, FBLN1, RABL6, TIRAP, TIFA, SNAPC5, CLNS1A, AEBP1, PIGH, TMEM267, INTS3, TSR2, PPM1M, LMNTD1, NMNAT1, CCT5, LOC728613, NUP85, NARS1,
MPZL3, FDXACB1, CHCHD2, ARPIN-AP3S2, SCAF4, ZNF286B, CLPTM1L, LOC100289511, LOC100506469, LOC100379224, FASTKD4, UBE2T, SF1, EIF3D, CREBZF, SLC68A1, CASP10, SNX3, PFDN2, MOV10, PECR, NDUFAF1, NIBAN3, AIFM1, CORO2B,
KIAA0586, RHOT2, PIAS3, GK5, OIP5-AS1, POLR1D, ARMC2, ZNF250, L3MBTL1, PRPF38B, RNF103, ZNF207, LOC100289561, MIR320A, MCMBP, GMIP, SENP7, KMO, OPLAH, FMO5, CSTF2, GTPBP10, GNAQ, PPP1R21, ABHD1,
B3GALNT1, TRMT10A, COX16, ZFP1, CWF19L1, MTHFS, NAXE, ZNF321P, SNX33, RNF38, SNORA84, WDR5B, LOC100133315, IFTAP, ADPRM, ZNF611, TNFSF13B, SNX14, EMSY, H2BC21, CDPF1, PMS1, WBP1, MMAB, AGL,
PIGW, FAAP24, SIRAL1, SERHL2, H4C6, POP4, MIR1281, SLC9A7P1, ATP5MC1, ERAP1, DDX27, GMDS, XPO1, MANBA, ELOF1, FAM24B-CUZD1, FSAF1, MIR3188, ZNF391, BTN3A1, SREK1, ASH2L, DDOST, KYAT3, SMIM12,
ZNF577, MIR4469, OAF, C18orf63, CLASRP, PSMB5, NDUFS3, MITD1, FAM120B, RNF19A, SCAMP3, SLC35A1, CDC37L1, PIGM, ALG8, ZFP82, H2BC11, UQCRQ, HEMK1, TMX2-CTNND1, METAP2, MIR629, NR1D2, POLR1F, WDR6,
MTMR14, HEPN1, MMUT, ARF3, JMJD4, PUDP, GNE, PDE12, SLU7, PMS2P3, TMEM183BP, ARL6IP6, SNRNP70, NDUFC2, ZNF397, CDK13, MEX3B, MTFR1L, ODAD4, NUP93, PTPMT1, TUBE1, TNFSF9, FCHO2, PNKP,
ANTXR2, DERA, B4GALT7, FNBP4, EIF1AD, PHETA1, ARAP3, C19orf38, RNF7, OSBPL11, MED18, ABCC1, OBI1, PSMD2, SIRT2, STAG3L4, EXOC2, CNOT11, ZNF431, CCNB1, DUT, PTER, VMA12, DECR1, HSBP1L1,
ATG16L2, MAP3K10, MCOLN1, IFT22, AIG1, SUCLG1, ZNF586, EXD2, ZNF454, WDR4, PHF6, SNX13, COMMD3, P2RX4, DARS2, GMPPA, TRAF7, ZBTB35, MAPK3, SLC4A3, PPIL3, UVRAG, ZNF641, UAP1, LOC100271832,
SPG21, GM2A, UFC1, DNTTIP2, BCKDK, BRPF3, USE1, RAB11FIP2, SNX2, ADAM17, KHDC4, PRECSIT, CREB1, MYBBP1A, HELLS, ZBTB17, DNAJC12, FECH, RBMX2, SEMA4F, LINC00240, RSRP1, TRIM17, TSLIG3A, MLH1,
VCF2, METTL9, CAPRIN2, IDH3G, ZNF300, SLX9, RPL14, RAB5A, SPOPL, IFRD2, GCC2, CCDC32, LRRK1, SF3B6, ZFP28, MIR4442, ERAL1, SNORD110, LUC7L2, GNB2, NOL9, GOSR1, NPTN, KNOP1, ARF4,
PUF60, ZIK1, CHAMP1, SLC25A38, PPM1F, NEDD8, NKAPD1, C19orf48P, ZNF441, NSMCE1, MYNN, C2CD3, NECAB3, CISD3, PEX7, PLEKHG3, ZNF613, NUB1, XRCC6, PTPDC1, NEO1, LOC100128164, ZNF432, ATXN3, CRELD1,
RPRD2, ZNF844, ZDHHC3, COPG1, KAT5, NFKBIZ, H2BC12, SELENOF, INPP5K, ZBTB42, MFSD6, CHCHD3, GOLM2, SUOX, ZNF501, DRG2, RBFA, AGGF1, HNRNPH1, ARIH1, ZNF566, GPBP1L1, ZBTB49, GPALPP1, MSTO1
